# dna2

Organism: Homo sapiens
Source: Harmonizome dataset GeneRIF Biological Term Annotations
Set type: biological term
Association: gene-biological term associations from literature-supported statements describing functions of genes
Measurement: association by literature curation

DNA replication helicase/nuclease 2. This gene encodes a member of the DNA2/NAM7 helicase family. The encoded protein is a conserved helicase/nuclease involved in the maintenance of mitochondrial and nuclear DNA stability. Mutations in this gene are associated with autosomal dominant progressive external ophthalmoplegia-6 (PEOA6) and Seckel syndrome 8. Alternatively spliced transcript variants have been found for this gene. [provided by RefSeq, Sep 2014] (NCBI Entrez Gene Database, 1763)

Genes (7):
- EP300 (EP300 lysine acetyltransferase)
- RAD51 (RAD51 recombinase)
- BLM (BLM RecQ like helicase)
- DNA2 (DNA replication helicase/nuclease 2)
- WRN (WRN RecQ like helicase)
- RPA1 (replication protein A1)
- FEN1 (flap structure-specific endonuclease 1)
